# hepatitis C

Organism: Rattus norvegicus
Source: Rat Genome Database disease ontology annotations
Evidence codes: EXP inferred from experiment; IEP expression pattern; ISO sequence orthology

A viral hepatitis that results in inflammation located in liver, has material basis in hepatitis C virus (Hepacivirus hominis), which is transmitted by blood from an infected person enters the body of an uninfected person. The infection has symptom fever, has symptom fatigue, has symptom loss of appetite, has symptom nausea, has symptom vomiting, has symptom abdominal pain, has symptom clay-colored bowel movements, has symptom joint pain, and has symptom jaundice.

Genes annotated directly (67):
- RT1-Db1 (RT1 class II, locus Db1): susceptibility, ISO PMID:21535077
- Trem1 (triggering receptor expressed on myeloid cells 1): ISO PMID:27328755
- Ncr3 (natural cytotoxicity triggering receptor 3): disease progression, ISO PMID:17553896
- Grap2 (GRB2-related adaptor protein 2): severity, ISO PMID:15063762
- Il6 (interleukin 6): ISO PMID:28340949
- C1qc (complement C1q C chain): ISO from CTD PMID:35789393
- Il4 (interleukin 4): ISO PMID:28368861 | susceptibility, ISO PMID:28368861
- Il2 (interleukin 2): ISO PMID:17553896
- Stat1 (signal transducer and activator of transcription 1): ISO PMID:26216956
- Ncr1 (natural cytotoxicity triggering receptor 1): disease progression, ISO PMID:17553896
- Cd274 (CD274 molecule): ISO PMID:20513078
- Afp (alpha-fetoprotein): treatment, ISO PMID:25914481
- RT1-Ba (RT1 class II, locus Ba): ISO PMID:29248968 | disease progression, ISO PMID:25970464
- Mpl (MPL proto-oncogene, thrombopoietin receptor): ISO PMID:23157389
- RT1-Bb (RT1 class II, locus Bb): ISO PMID:22155912 | disease progression, ISO PMID:27340680; ISO PMID:27599887 | susceptibility, ISO PMID:21535077
- Hfe (homeostatic iron regulator): ISO from CTD PMID:15865084
- Pdcd1 (programmed cell death 1): disease progression, ISO PMID:25747035
- Cxcl10 (C-X-C motif chemokine ligand 10): ISO PMID:18775023 | disease progression, ISO PMID:24668726 | treatment, ISO PMID:25512630
- Samhd1 (SAM and HD domain containing deoxynucleoside triphosphate triphosphohydrolase 1): ISO PMID:24317272
- Il13 (interleukin 13): ISO PMID:17553896 | disease progression, ISO PMID:17553896
- Rig1 (RNA sensor RIG-1): ISO from CTD PMID:20170495
- Tlr9 (toll-like receptor 9): ISO PMID:27184185 | susceptibility, ISO PMID:28062211
- Irf5 (interferon regulatory factor 5): ISO PMID:27942586 | treatment, ISO PMID:28259968
- Lox (lysyl oxidase): ISO from CTD PMID:16023247
- Irf9 (interferon regulatory factor 9): ISO PMID:26216956
- Ifnl3 (interferon, lambda 3): ISO from CTD; ISO from OMIM | disease progression, ISO PMID:25864220 | treatment, ISO PMID:24522196
- RT1-M3-1 (RT1 class Ib, locus M3, gene 1): ISO PMID:19775370
- Stat2 (signal transducer and activator of transcription 2): ISO PMID:26216956
- Il18 (interleukin 18): ISO PMID:27927859 | disease progression, ISO PMID:18781864; ISO PMID:21984735 | susceptibility, ISO PMID:26486291 | treatment, ISO PMID:19455410
- Cd81 (Cd81 molecule): ISO from CTD PMID:17517063
- Ifnl1 (interferon, lambda 1): ISO PMID:24269996
- Tlr7 (toll-like receptor 7): ISO from CTD PMID:27385120
- Apoa1 (apolipoprotein A1): severity, ISO PMID:19818291
- Il10 (interleukin 10): ISO PMID:19302182; ISO PMID:28340949
- Cyp3a2 (cytochrome P450, family 3, subfamily a, polypeptide 2): ISO from CTD PMID:8864187
- Ppia (peptidylprolyl isomerase A): ameliorates, ISO PMID:23903655
- Il1b (interleukin 1 beta): ISO PMID:21623661
- Ldlr (low density lipoprotein receptor): disease progression, ISO PMID:12209363
- Mir21 (microRNA 21): ISO PMID:30938910 | disease progression, ISO PMID:20625373
- Il12a (interleukin 12A): disease progression, ISO PMID:30243010 | susceptibility, ISO PMID:27819525
- Ifng (interferon gamma): ISO from CTD; ISO from ClinVar; ISO from OMIM; 1 more
- Mbl2 (mannose binding lectin 2): susceptibility, ISO PMID:19703233; ISO PMID:20570631
- Foxp3 (forkhead box P3): ISO PMID:17414718
- Kir3dl1 (killer cell immunoglobulin like receptor, three Ig domains and long cytoplasmic tail 1): susceptibility, ISO PMID:28225833
- Itpa (inosine triphosphatase): disease progression, ISO PMID:24519039
- Lpl (lipoprotein lipase): ISO from CTD PMID:17517063
- Ifnar1 (interferon alpha and beta receptor subunit 1): resistance, ISO PMID:21756311
- Ccr5 (C-C motif chemokine receptor 5): ISO from CTD | susceptibility, ISO from OMIM; ISO PMID:27304910
- Loxl2 (lysyl oxidase-like 2): ISO from CTD PMID:16023247
- Nfkbia (NFKB inhibitor alpha): susceptibility, ISO PMID:30056167
- Ptprc (protein tyrosine phosphatase, receptor type, C): ISO from ClinVar PMID:25741868
- Cyp2b1 (cytochrome P450, family 2, subfamily b, polypeptide 1): EXP from CTD PMID:8864187
- Tlr3 (toll-like receptor 3): ISO PMID:21623661; ISO from ClinVar PMID:25741868 | disease progression, ISO PMID:29947302 | severity, ISO PMID:27101936 | susceptibility, ISO PMID:23240626
- Krt8 (keratin 8): ISO from ClinVar PMID:28492532
- Tlr8 (toll-like receptor 8): ISO from CTD PMID:27385120
- Klrk1 (killer cell lectin like receptor K1): ISO PMID:26518141; ISO PMID:27091211 | disease progression, ISO PMID:27091211
- Cd209d (CD209d molecule): ISO from CTD PMID:27385120
- Scarb1 (scavenger receptor class B, member 1): ISO from CTD PMID:17517063
- Klrc1 (killer cell lectin like receptor C1): disease progression, ISO PMID:17553896
- Tert (telomerase reverse transcriptase): disease progression, ISO PMID:24634940
- Mir181c (microRNA 181c): IEP PMID:24789793
- Myc (MYC proto-oncogene, bHLH transcription factor): ISO PMID:23108410
- Mir146a (microRNA 146a): exacerbates, ISO PMID:28587864
- Ptx3 (pentraxin 3): severity, ISO PMID:26400151
- Ccl5 (C-C motif chemokine ligand 5): susceptibility, ISO PMID:27304910
- F2 (coagulation factor II, thrombin): treatment, ISO PMID:28129465
- Oprm1 (opioid receptor, mu 1): ISO from CTD PMID:12937158

Shown not to apply (3):
- Ccr5 : no association, ISO PMID:14673528
- Il10 : no association, ISO PMID:28340949
- Il6 : no association, ISO PMID:28340949

Further genes annotated to more specific terms (65):
- Abca1 (ATP binding cassette subfamily A member 1)
- Abcb11 (ATP binding cassette subfamily B member 11)
- Abcb1a (ATP binding cassette subfamily B member 1A)
- Ace (angiotensin I converting enzyme)
- Adar (adenosine deaminase, RNA-specific)
- Adipoq (adiponectin, C1Q and collagen domain containing)
- Aicda (activation-induced cytidine deaminase)
- Ang (angiogenin)
- Apoe (apolipoprotein E)
- Aurka (aurora kinase A)
- Ccl2 (C-C motif chemokine ligand 2)
- Ccnd1 (cyclin D1)
- Ccnd2 (cyclin D2)
- Cd163 (CD163 molecule)
- Cd226 (CD226 molecule)
- Cldn1 (claudin 1)
- Clec4m (C-type lectin domain family 4 member M)
- Cpt1a (carnitine palmitoyltransferase 1A)
- Crp (C-reactive protein)
- Ctla4 (cytotoxic T-lymphocyte-associated protein 4)
- Cyp27b1 (cytochrome P450, family 27, subfamily b, polypeptide 1)
- Cyp2d4 (cytochrome P450, family 2, subfamily d, polypeptide 4)
- Ggt1 (gamma-glutamyltransferase 1)
- Gpt (glutamic--pyruvic transaminase)
- Gpt2 (glutamic--pyruvic transaminase 2)
- Gstm1 (glutathione S-transferase mu 1)
- Gstt1 (glutathione S-transferase theta 1)
- Hp (haptoglobin)
- Ido1 (indoleamine 2,3-dioxygenase 1)
- Ifna2 (interferon alpha 2)
- Igf2 (insulin-like growth factor 2)
- Il12b (interleukin 12B)
- Il17d (interleukin 17D)
- Il21 (interleukin 21)
- Il27 (interleukin 27)
- Isg15 (ISG15 ubiquitin-like modifier)
- Itgb6 (integrin subunit beta 6)
- Krt18 (keratin 18)
- Lep (leptin)
- Lepr (leptin receptor)
- Lgals3 (galectin 3)
- Mir107 (microRNA 107)
- Mir122 (microRNA 122)
- Mir155 (microRNA 155)
- Mir223 (microRNA 223)
- Mx1 (MX dynamin like GTPase 1)
- Nfkb1 (nuclear factor kappa B subunit 1)
- Plau (plasminogen activator, urokinase)
- Ppara (peroxisome proliferator activated receptor alpha)
- Prdx5 (peroxiredoxin 5)
- Prf1 (perforin 1)
- RT1-Ha (RT1 class II, locus Ha)
- RT1-Hb-ps1 (RT1 class II, locus Hb, pseudogene 1)
- Slc11a1 (solute carrier family 11 member 1)
- Slc6a4 (solute carrier family 6 member 4)
- Smad4 (SMAD family member 4)
- Spp1 (secreted phosphoprotein 1)
- Stat3 (signal transducer and activator of transcription 3)
- Tlr4 (toll-like receptor 4)
- Tnf (tumor necrosis factor)
- Tnfrsf1a (TNF receptor superfamily member 1A)
- Usp18 (ubiquitin specific peptidase 18)
- Vdr (vitamin D receptor)
- Xrcc1 (X-ray repair cross complementing 1)
- Zc3h12a (zinc finger CCCH type containing 12A)

Identifier: DOID:1883
Synonyms: hepatitis C infection; hepatitis nonA nonB; NANBH; parenterally transmitted non A, non B hepatitis; parenterally-transmitted viral hepatitis, non-A, non-B; PT-NANBH
Parent terms: is a Human Viral Hepatitis; is a Flaviviridae Infections
Child terms with annotated genes: Chronic Hepatitis C (91)
